MP_THIN_SKIN
Mus musculus, MSigDB 2026.2.Mm, Mammalian Phenotype Ontology

reduced thickness of the outer protective layer of the body

Exact source: MP:0001199

Members (41):
Adamts17, Ptprz1, Lef1, Pkp1, Scg5, Sfn, Pycr2, Ercc1, Spink1, Krt71, Morf4l1, Gfra1, Hr, Mpv17, Ppard, Gnrh1, B4galt1, Dcn, Fgfr2, Stag1, Adamts2, Chst14, Rad23b, Slc9a1, Arrdc3,
Eda, Elovl4, P3h1, Fgf10, Adamts10, Itih5, Foxn1, Twist2, Gfra2, Prdx1, Pdx1, Orai1, Fgf23, Edaradd, Mir205, Alx4
